hsa-miR-301a
Homo sapiens, Harmonizome dataset TargetScan Predicted Conserved microRNA Targets

Link: http://www.targetscan.org/cgi-bin/targetscan/vert_70/targetscan.cgi?mirg=hsa-miR-301a
Set type: microRNA
Association: target gene-microRNA associations predicted using conserved miRNA seed sequences
Measurement: association by computational motif search

Genes (892):
MTMR10, LGALSL, TSC1, SECISBP2L, SLAIN1, PAN3, PRKAA2, RTCA, MBD2, MPHOSPH9, ST18, FRZB, SH3D19, GAREM1, LCORL, LY75, DSEL, MET, ZIC5, SLC6A6, RAB5A, RAI2, PSAP, PIP4P2, SEL1L3,
USP13, SNX2, ADCY1, FOSL1, MDM4, UBE3B, ADAM12, UNC13A, ACBD5, SERINC3, SYBU, IGSF3, SLMAP, NPNT, LCOR, HPRT1, NSD3, UBXN2B, CLIP1, LRRK2, JARID2, MMGT1, TP53INP1, WNK1, RASA1,
TMEM250, CBFB, ZNF800, PURG, UBE2D2, ENPP5, PTPRG, RPRD1A, TRIM2, ZNF711, ARHGEF4, TET3, FSTL5, BTG1, SLC2A4RG, VPS13D, TSHZ1, GJA1, ATXN1, CLCN5, TOGARAM1, EIF5A2, ULK2, TRIM37, RBM17,
ZNF3, DYNLL2, STK33, CHST1, KCNA4, PDIK1L, CDV3, PMEPA1, CYP2U1, NUP133, FNBP1, STIM2, USP28, PPP2R1B, RUNX3, TGFBR2, WNT2B, CALM2, LCLAT1, DDX6, FBXO9, OTUD3, SBF2, CSMD1, SPART,
ESCO2, MAT2B, NR3C2, PRUNE2, SDR42E1, ACSL1, PPARG, LONRF1, NRBF2, SMARCD2, SPEN, EOGT, IRF1, MB21D2, DNAJC16, CD69, FBXO48, ACVR1, MIGA1, NABP1, DENND1A, PTPN14, TRPC3, HSPA8, ZFYVE9,
RRAGD, SMOC2, IMPDH1, TMEM170B, CRACD, SNAP25, KMT2C, DOCK3, FOXF2, ABCE1, ZNF609, JAKMIP1, AGO4, PXDN, SPHK2, BCL11A, RTN1, RAPGEF4, MYBL1, SLC39A10, RNF103-CHMP3, BPTF, CCDC126, ST8SIA5, SKIDA1,
EDA, ANKIB1, HIVEP2, BTBD3, CHMP3, INSIG1, BAG5, FAM43A, NALF2, NUDT10, ZBTB18, MTMR9, ADARB2, BTBD7, BMPR2, WDR20, TMEM63B, FZD6, ARHGAP12, HS3ST5, ATG16L1, ABRAXAS2, ADGRB3, CCNY, MIER1,
ASXL2, IGF1, CAPRIN2, PEX5L, CHMP4B, PLEKHF2, SPOPL, MDFIC, THOP1, ZNF275, LRP12, TARDBP, MED12L, HBS1L, TOM1L1, EPHA10, FAM107B, ABHD3, SOS2, ELK3, RNF145, PGM2L1, ERP44, TFCP2L1, CCT6A,
RELCH, MSMO1, TRERF1, LDLRAD4, PHF14, CAMSAP2, CDK2AP2, NPAT, NCOA1, FXR1, RNF216, MID1IP1, TNFRSF1B, APPL1, CEP170, EREG, SAR1B, NCKAP5, FRMD6, UBAP2L, STIMATE, TENT5B, PHAX, ACSL4, KIF13A,
ZCCHC14, POU6F1, PHAF1, ARHGAP1, ITPRIPL2, CENPO, TBC1D8, SASH1, MTMR6, PAK6, PPP1R15B, VGLL4, DYNC1LI2, LRP8, DPYSL2, NME7, ENPP6, FYCO1, SMCR8, PCDH15, CASD1, B4GALT5, CRISPLD1, APCDD1, HOXA3,
ARAP2, NAA30, ZPLD1, MBD4, SKP1, RFX7, NIPA1, ADAMTS18, ARL6IP1, BMP3, TENT2, ZBTB40, WNT10A, CDADC1, PCYOX1, LRP2, CYLD, KLHDC8A, NRP2, HOXC8, ARFIP1, FIBIN, PRKD3, KLHL3, PLAA,
IER3IP1, PHF3, SOX4, KLHL20, RBM25, ROBO2, SESTD1, WDFY3, ZNF217, CHD5, EBF3, SMOC1, NPEPL1, PIKFYVE, PLCL2, DENND4C, THSD7A, SNX5, WNT1, CHRM2, CAMTA1, RASD1, MAP3K20, SLC25A32, NBEA,
CPEB3, AKAP1, PSD, JADE1, ZEB2, DLL1, ARID4B, LYSMD3, BRWD1, NAP1L3, PIGA, HABP4, NPTN, AAK1, SLC44A1, RACGAP1, CCDC6, TOM1L2, SYT6, EPC2, DCP2, SGTB, UBFD1, LDLR, BTF3L4,
BCL2L11, ZDHHC23, UCP3, LRRTM2, EGR3, ACVR1C, NHLH2, SLC24A3, ABCA1, MECP2, TP63, RAP2C, LRIG1, CEP55, INHBB, E2F7, QKI, LDAF1, PTPN4, TNF, ESR1, FAM234A, TGFA, GDA, TFDP2,
TAF4B, SPATA2, PPP6R2, SULF1, CYB5R4, RPA2, PRICKLE2, TSPAN18, SHC3, FBXW11, ZFPM2, SNAPIN, MFSD6, MACIR, SLC35D1, TSC22D1, HECA, HBP1, LNPEP, NRP1, PDGFRA, TES, CEBPE, ITPR1, CHIC1,
CCDC88A, SNIP1, GMFB, FASTK, DIP2A, PRKAA1, CLCN6, ATP6V1B2, GRB10, RAB34, CD2AP, USP48, CCDC71L, SPOCK1, CALB1, RNF38, SLC13A2, CEP120, SLC25A44, NOL4, NCKIPSD, POU3F2, SLC12A5, CHST11, IL6ST,
ERBIN, VPS37A, ACBD3, RMND5A, FAXC, WDR47, TAFA1, PRKACB, TBXAS1, PHACTR2, POU4F1, ST8SIA3, MBNL1, GAP43, CNOT7, NEDD4L, MIGA2, CXCL12, SRSF7, FERMT2, PHF20, CDS1, CLTC, NEXMIF, NRSN1,
CIT, RASGEF1A, PIK3C2A, NAA50, ING1, WASL, FAM222A, MEX3D, GMNC, NOCT, DCAF8, NEUROD1, STXBP5L, PTGES3, EIF4E3, NDEL1, OSBPL6, SAMTOR, NPTX1, SMAD5, CNIH1, FBXO28, RBM20, YTHDF2, BLCAP,
DLG5, MAPK10, MYT1, MTCL1, KIAA0319L, SIK1, SOCS6, HOXD1, TESK2, UXS1, PELI1, ZFYVE26, ALG13, DEPDC1, EFR3A, UBE2D1, GPATCH8, IKZF4, G3BP2, DLC1, CCSER2, USP47, MAPK1, ADAMTS19, ARX,
STC1, SPIRE1, COX7A2L, FZD3, PLPBP, PHF12, HOXB3, EGLN3, KLF13, HOMER1, RBM33, CPEB1, MAST2, PCGF5, ARHGEF26, BMPR1B, MAP3K12, MAFB, TMOD1, RNF2, MAP3K9, FAM78A, EPS15, DEDD, ZNF148,
RNF180, TMEM167B, AKAP7, PCNX1, NCOA3, LRP1B, HES1, TMEM50B, CMPK1, ERBB3, VCPIP1, HEG1, BHLHE41, S1PR1, GOLT1B, MLLT10, BAHD1, TMEM9B, HECW2, MAP4, VAV2, NEUROG1, ATP1A2, BAZ1A, EFNB2,
KLF11, ATG14, MEOX2, AGFG1, WDR1, NEK9, TANC1, PRNP, PXYLP1, LRP4, IGFBP5, KATNBL1, RPS6KA2, PPFIA2, FBXO10, PITPNM2, PIP4P1, E2F2, USP33, PRR15, EMX2, CSNK1G1, KIAA1210, VCF1, NIPA2,
CDKN1A, LDLRAD3, QSER1, PDE5A, MLLT6, LMTK2, STAT3, CHRNB2, USP6, PI4KA, SETD7, SYT10, RAB1A, TNRC6B, COL6A3, CSF1, ENPP4, SLC25A12, NHS, MAML3, HOXA5, SLC10A3, GPT2, EDN1, TOB2,
MED15, MYB, KBTBD8, AKIRIN2, ANKRD12, SPRED1, AR, ITPKB, USP8, TAF4, PPP6R1, NHSL1, MARK3, N4BP1, GCC2, ZFC3H1, DCBLD2, CLOCK, ZFP91, KIAA1217, SCARA3, HECTD1, PDE7B, PNRC1, TIMP2,
REEP1, RALGPS1, KIAA1191, PDK1, NEURL1B, SFMBT1, CNOT6, GPCPD1, TBPL1, ATP13A3, VGLL3, ADGRF5, RO60, PTP4A1, TTYH3, TMCC1, AFF3, SOX5, KDM2A, TACC1, EXOC5, MPPED2, ZEB1, ZBTB7B, TNRC6A,
GPBP1, WDR7, INO80, GPR158, MYO1D, MAPRE3, LYSMD2, SMIM13, TGFBR1, BBX, ARHGAP24, NAV2, RALGAPA2, STX12, LRCH1, AGO1, PRR14L, PTEN, RASSF3, ARFGEF1, HLF, SLC24A2, ITGA11, PTPRM, PTGFRN,
GGA1, ERC1, BIRC6, RBSN, BHLHE40, ERBB4, CNOT2, DNAJC3, TGOLN2, MAP7, PIK3IP1, FNDC4, CAV2, KMT5B, ARL4A, KLF3, ZDHHC7, MAPRE1, DCUN1D4, DENND10, FMR1, KCNH8, JMY, TRIM3, RXFP2,
DGKE, PRKAB1, PAX6, SZRD1, GRIK2, TSPAN3, RND2, KIT, TBL1XR1, OTX2, PTPRD, TXNIP, LMLN, PLLP, SRSF2, ATG2B, SIPA1L2, RTKN, ATP11A, JCAD, ROCK2, RIMBP2, FUT9, PCYT1B, ZCCHC24,
CUL3, PPP1R9A, SOX21, SOCS5, EPHB4, PANK3, ENDOD1, SPTY2D1, TSPOAP1, CREB5, SLC9A2, FAM13A, UBN2, RALBP1, STARD13, ATG4D, NDRG2, ARRDC3, HOOK3, MYO10, ZNF282, SIX4, TBC1D12, PFKFB3, ZFAND5,
SHANK2, SUV39H1, GATAD2B, DICER1, ENAH, SYNM, MAGI1, SNPH, ZNF652, CNR1, CTIF, CPEB4, TSPYL2, STX7, USP32, ARHGEF12, COG5, CCND3, MTMR12, SYNCRIP, DIP2C, ZBTB4, AGPAT3, STK4, ANKRD13C,
GGA2, MAP3K14, FOXP1, CPEB2, STX6, SMAD4, SNX27, ITPK1, GABRB2, CDK19, PTPRJ, MYT1L, ZMAT3, SCML4, RAB14, ADCY2, RAB5B, DLG2, LRCH2, SAMD8, EPB41L1, ZC3H12C, OCRL, VSIG10, CREB1,
VPS37B, MIB1, ZDHHC2, ANKRD52, LIMD2, RLIM, LPGAT1, ITGA4, RIMKLA, NRARP, PIANP, MBNL3, DNAL1, RAB9B, PRR5L, MOB3B, LIN28A, NFIA, ZNF784, SUB1, ZNF704, USP46, KCNK10, RASAL1, LARP4B,
TNRC6C, TGFB2, SLF2, RUNX1T1, TMEM151B, NFIB, MAP4K4, SP1, ATXN7L1, MAF, FAT3, GRK3, COL19A1, S1PR2, FAM53B, BACH2, KMT2A, EPHA7, MXD1, BRWD3, FAM20B, ETNK1, ZNRF3, PDE4D, HCFC2,
PXMP4, NUS1, SBNO1, ATP2B3, KCNJ10, PAFAH1B1, ATP2B2, SH3PXD2A, CC2D1B, MAML1, SLC2A1, RNPEPL1, MIER3, MDGA2, SCML2, ITGB8, VANGL1, UHMK1, RBFOX2, KLHL28, DNM2, CHST15, MTF1, BCAT1, CANX,
RFT1, UBE2W, RNF41, KLHL15, MLEC, MAP1B, DELE1, KDM7A, ANKRD28, ZNF518A, TCF4, XPO4, MAFG, PTGR3, CNOT6L, TPP1, ELL, TNPO1, SCRT1, VAPA, ATRN, TANC2, WNK3, TRPS1, RASSF2,
CDC73, ARID5B, SYT2, KCNN3, TEX261, PPARGC1B, FMNL3, TENM1, XIAP, ZBTB44, SERBP1, LRP6, TAOK1, NACC2, ARHGAP35, ARK2C, PPARGC1A
